PMC5354678-oncotarget-08-10531-s007.xlsx-Chea Up PIK3Ca Altered T Test s-Unnamed 7
Homo sapiens, Enrichr library Rummagene signatures

Study: PMC5354678
Set type: gene sets mined from supplementary tables of open-access papers
Resource: https://rummagene.com/

Labelled up (17):
AARSD1, ALDH3A1, ALK, ALOX12, ANKK1, ARL5C, ATAD1, BAHCC1, BCAS3, CCL17, DHRS4, DHRS4L1, DHRS4L2, DNAJB12, EBF4, PTGES3L-AARSD1, ZFTRAF1
